# aldh1a3 data, dataset: 88872891fd9e7189eae6a2b1887d2fc7

Organism: Homo sapiens
Source: Enrichr library Enrichr Users Contributed Lists 2020
Set type: gene lists contributed by users
Resource: https://maayanlab.cloud/Enrichr

Genes (16):
- RCC2 (regulator of chromosome condensation 2)
- TMEM256 (transmembrane protein 256)
- TRIM28 (tripartite motif containing 28)
- RUVBL2 (RuvB like AAA ATPase 2)
- FBLIM1 (filamin binding LIM protein 1)
- SNRPD2 (small nuclear ribonucleoprotein D2 polypeptide)
- WDR18 (WD repeat domain 18)
- RPL18 (ribosomal protein L18)
- RPL15 (ribosomal protein L15)
- PRMT1 (protein arginine methyltransferase 1)
- DDX39B (DExD-box helicase 39B)
- PRPF31 (pre-mRNA processing factor 31)
- HNRNPAB (heterogeneous nuclear ribonucleoprotein A/B)
- ALDH1A3 (aldehyde dehydrogenase 1 family member A3)
- HK2 (hexokinase 2)
- HNRNPL (heterogeneous nuclear ribonucleoprotein L)
